Organism: Mus musculus
Source: Mouse Genome Informatics, Mammalian Phenotype annotations of single-gene genotypes

Genes whose perturbation gives this phenotype (16):
- Hoxd13 (homeobox D13): Hoxd13<tm1Mrc>/Hoxd13<tm1Mrc> PMID:8620844
- Phgdh (3-phosphoglycerate dehydrogenase): Phgdh<tm1.1Shfu>/Phgdh<tm1.1Shfu> PMID:14645240
- Zbtb16 (zinc finger and BTB domain containing 16): Zbtb16<7t>/Zbtb16<7t> PMID:20338044
- Ripk4 (receptor-interacting serine-threonine kinase 4): Ripk4<tm1Pmh>/Ripk4<tm1Pmh> PMID:12194825
- Rara (retinoic acid receptor, alpha): Rara<tm1Ipc>/Rara<tm1Ipc> PMID:8394014
- Adamts20 (ADAM metallopeptidase with thrombospondin type 1 motif 20): Adamts20<bt-Bei1>/Adamts20<bt-Bei1> PMID:19922873
- Aft (abnormal feet and tail): Aft/Aft<+> PMID:12514744
- Adamts5 (ADAM metallopeptidase with thrombospondin type 1 motif 5): Adamts5<tm1Dgen>/Adamts5<tm1Dgen> PMID:19922873
- Grhl2 (grainyhead like transcription factor 2): Grhl2<m1Nisw>/Grhl2<m1Nisw> PMID:21377456
- Smoc1 (SPARC related modular calcium binding 1): Smoc1<Tn(sb-lacZ,GFP)IR3.PV384Jtak>/Smoc1<Tn(sb-lacZ,GFP)IR3.PV384Jtak> PMID:21194678
- Gli3 (GLI-Kruppel family member GLI3): Gli3<tm1Urt>/Gli3<tm1Urt> PMID:11978771
- Chuk (conserved helix-loop-helix ubiquitous kinase): Chuk<tm1Mka>/Chuk<tm1Mka> PMID:10195896
- Hoxa13 (homeobox A13): Hoxa13<tm1Ipc>/Hoxa13<tm1Ipc> PMID:8898214; Hoxa13<tm2Ipc>/Hoxa13<tm2Ipc> PMID:8898214; Hoxa13<tm1Ipc>/Hoxa13<+> PMID:8898214; 1 more
- Apaf1 (apoptotic peptidase activating factor 1): Apaf1<tm1Mak>/Apaf1<tm1Mak> PMID:9753321; Apaf1<Gt(IRESBetageo)XIX18Pgr>/Apaf1<Gt(IRESBetageo)XIX18Pgr> PMID:9753320; Apaf1<ytj>/Apaf1<ytj> PMID:23892366
- Grip1 (glutamate receptor interacting protein 1): Grip1<eb>/Grip1<eb>
- Bhlha9 (basic helix-loop-helix family, member a9): Bhlha9<tm1Nba>/Bhlha9<tm1Nba> PMID:24852374

Phenotype: interdigital webbing
fold of skin, or web, between the toes that is not normally present
Identifier: MP:0000571
Parent terms: is a syndactyly
